# NR1H3 (nuclear receptor subfamily 1 group H member 3)

Organism: Homo sapiens
Source: ChEA3, ReMap ChIP-seq library
Content: genes near the strongest ChIP-seq peaks of the factor, merged over experiments

Putative targets (1452):
EXO5, SMAP2, MT-TG, MT-ND3, MT-TR, MT-ND4L, MT-ND4, MT-CO3, MT-TH, MT-TS2, MT-TL2, MT-ND5, MT-ATP6, MT-ATP8, MT-TK, MT-CO2, MT-TD, MT-TS1, MT-CO1, MT-TY, MT-TC, MT-TN, MT-TA, MT-TW, MT-ND2,
MT-TM, MT-TQ, MT-ND6, MT-TI, MT-TE, MT-CYB, MT-ND1, MT-TL1, MT-TT, ZFP69, MT-TP, MT-RNR2, MT-TV, ZNF684, MT-RNR1, MT-TF, NFYC-AS1, NFYC, COL9A2, ZFP69B, ZMPSTE24, PPT1, MYCL, OLMALINC, CAP1,
RIMS3, GPAM, RNA5SP492, TMCO2, ABCA1, SNORD37, HNRNPLL, TRIT1, EEF2, MIR30E, SCD, MIR30C1, DAPK3, RLF, ABCG1, MFSD2A, RNU6-1237P, MIR637, FASN, THRSP, MIR4477B, NEAT1, MYLIP, RNA5SP284, RARA-AS1,
PIAS4, PKD2L1, KCTD14, MME, MIR3648-1, TMEM135, ZNF566, ENO3, MIR612, PFN1, RNF145, SMPDL3A, ABCD1, BCAP31, LPL, MIR4639, MIR4477A, MIR6724-1, NDUFC2-KCTD14, TMEM268, NDUFC2, KCNQ4, ACP2, RN7SKP153, NR1H3,
SLC25A11, SREBF1, RARA, RNF167, RNA5SP530, CD74, MIR6728, OR1C1, ENO1-AS1, ENO1, TSKU, ELOVL5, MIR3945HG, PARD6G, VIM-AS1, VIM, MIR8068, TMIGD1, FABP7, MIR6724-2, BMP8B, IGKV2D-40, MIR3945, LAMA4, RNU6-304P,
MADD, CCDC80, PPIEL, GP1BA, ASMER1, RNU6-990P, SNX1, CIAO2A, CAV2, ELOVL6, MIR33B, MIR6777, BMP8A, INO80-AS1, TECTB, CITED4, ATP6V1G1, MAPRE2, NAA20, LINC01932, RNU6-871P, OXCT2, LCN9, PGLYRP3, DDR2,
RN7SKP1, SPAG7, MIR6715A, FMO1, HYI, HYI-AS1, RNU6-474P, MIR6864, IGKV1D-39, MIR6865, PTGFR, GRM5-AS1, PGAP4, RPL7L1, RNF20, DUS1L, GJD3, LINC02172, MIR6850, APOL6, ZNF22, RNU5E-1, TM4SF19-DYNLT2B, TIMM17A, IGKC,
PDK1, SCAI, AUH, ARSB, SNORD35B, AAAS, FGD3, TM4SF19, PPP6R1, COQ3, ITPRID2, RNU6-746P, COMMD1, SNORD95, MIR4751, LPCAT3, TPT1-AS1, PIDD1, ADGRE1, TPT1, AMPD3, CCT4, HSPB1, MANEA, RPLP2,
ZNF22-AS1, SLTM, NAALADL2, TRAPPC6B, NRXN1, RPL8, MIR4665, TPRG1-AS1, MANEA-DT, SLC25A27, TRAF3, BRD10, DENND6A, HAT1, CYP39A1, NAPB, DENND6A-DT, RAP1GDS1, SNORA80D, RBMS3-AS3, AMOTL1, SLC35F3, VIT, S1PR1, FAM107B,
TPRG1, MITF, ACSL1, RNA5SP113, TRDMT1, SUSD4, SNORD88B, DAZL, MIR5188, SNORD82, SNORA80E, RN7SL690P, MIR3620, XPR1, SCARA5, SNORA52, ANKRD22, RN7SKP253, SNORD88A, RNU5E-4P, CREB3L2, VDAC2, RPS11, AMBN, MTRNR2L1,
EFHD1, LYPD8, LINC01883, SDF2L1, SCN1A, VCAM1, SNORD96A, AKR1D1, CD79A, ACKR4, RNU2-31P, PPIF, SLC2A2, SNORA63C, CDCA7L, RNU6-1188P, RNU6-920P, LINC01485, RNU6-880P, RNU6V, CRLS1, DECR2, MARK2, PAPSS2, KYAT3,
RBMXL1, MIR8084, MCM8-AS1, ADH1B, NME4, RN7SKP256, FAM180A, CXCR4, NBAT1, CYP3A43, TGFBI, PHF20, MIR150, CCDC196, LINC00626, NUP62, RNU4-28P, RN7SL413P, RBM24, RN7SL520P, UBC, LINC02464, IL4I1, EPN1, IGKJ5,
FGG, ALDOA, TRIM55, RN7SL517P, NUBP1, CFAP57, ADM, LINC01554, ERP27, SNORA31, TRIQK, UBA52, RNU7-120P, RXRA, IGKJ4, PGLS, RN7SKP136, RNU6-910P, LINC01335, ENPP2, ARID2, SZT2-AS1, GCFC2, LINC02567, IGKJ3,
FGGY, IFIT1B, SEMA6D, MIR6735, TMTC2, ATF5, SEC31B, GXYLT2, LIPT1, TSGA10, IGKJ2, ARHGEF1, RNASE9, TMEM233, ST7, DLST, BCAR4, RN7SL513P, RACK1, TOGARAM2, IGKJ1, LINC01094, SNORD88C, LINC02565, SHD,
FMO4, RNA5SP239, RNY1P6, RN7SL372P, ZNF34, ARK2C, MIR548J, FCRL2, MSC-AS1, CYP26B1, CREG1, ST7-OT4, DCLK2, PEX39, LINC01966, RNU6-194P, RN7SL18P, THAP1, LINC01038, LINC00880, PNN, KCTD3, CNIH1, SNORD20, ACTA2-AS1,
LINC02473, ST7-AS1, SEMA3A, CBR3, BPGM, CER1, ANKRD46, UST, RN7SL563P, SLC30A6, PARP9, N4BP2, PDHX, PGS1, RIPPLY1, LINC02241, MIR153-2, LSM4, MIR28, TRAV34, SNORA75, DTX3L, SCARNA5, SKI, MIR633,
STX11, FRS2, TMEM234, AGL, PABPC4, SNORA55, SLC1A3, FOXO3, HACL1, APIP, RNY3P15, PIGM, RNU6-12P, C9orf152, RN7SL375P, LINC02015, EIF3I, TMEM230, OR14K1, RN7SL390P, RN7SL498P, WDFY2, RN7SL395P, C1orf35, BTD,
SNORD35A, ZNF517, AIMP2, SOHLH1, CYP7B1, STOM, HSF2, PMS2, C19orf48P, PCNA, CEP78, RN7SL551P, SNORD34, CDS2, PRDM2, SNORD33, NDEL1, PARP15, ACP4, RNU6-527P, DUOX2, DUOXA2, ANAPC5, REV3L-IT1, CFAP100-DT,
RNU1-96P, ITPRIP, CFAP100, PLIN3, RNF34, MSR1, DUOX1, DUOXA1, TAF11, UBASH3B, GLIS1, SNORD32A, IDH1-AS1, SYNE1-AS1, C1orf50, MINDY3, P3H1, P3H2, LINC01787, RANBP6, LNCAROD, NRAD1, DMRT1, RNU4-57P, ZNF70,
LINC02146, RNA5SP184, CRYBA1, MIR548B, PPP4C, PNPLA2, LINC01029, MIR3649, FCGRT, RNU6-689P, CLDN2, PEX2, IL6ST, TEK, MIR301B, MIR4279, LPAR1, EIF2B2, C6orf58, CCAT2, LMOD1, ANKS1A, RN7SKP2, LINC00485, MIR130B,
C1orf198, MTCL3, C2orf15, MIR6797, NBN, MIR197, MIR8083, SNORA62, RNF216-IT1, WSB2, MIR29B2CHG, P3H2-AS1, LEO1, RIT1, NUP54, ADH1C, MIR1276, MYL12B, GPR156, MB, LINC01487, RNU6-500P, SQOR, RPL13A, CD28,
FAM161A, RNU6-41P, EFHC1, KCNT1, MRPL55, TRAV26-2, APTR, HMGCS1, ZNG1F, TMEM277P, RNY1P12, RNU2-34P, TAS2R60, RSBN1L, VPS26A, LORICRIN, GLT6D1, LINC01885, RNU7-188P, RNU6-67P, CFAP61, RNU6-653P, DECR1, ST7-AS2, ARG2,
CCDC116, GALNT16, APOC1, TIFA, HTRA4, MSC, UCHL1-DT, FBXL4, LINC02185, CLLU1-AS1, PGPEP1, SNORC, UCHL1, ALPK1, SLC25A22, LINC01638, VPREB3, LINC00676, ABCC11, TRPC4AP, ZNF385D, ZNRF3-IT1, FBXO32, MIR603, PGAP6,
SNORA6, RN7SKP93, TMEM170B, COLEC10, GNA13, PKM, TMEM269, LINC01991, RWDD3, CROCC, RNU6-1218P, PANO1, MPHOSPH6, RNU6-927P, TULP4, RNU1-4, TMED2, MIR4666B, CTPS1, G6PC1, LINC01985, RNU1-140P, KHDC4, PGM2, KRTCAP2,
RN7SL236P, RNU6-733P, ZBTB20-AS4, STK32B, RNA5SP103, RN7SL814P, PCDH18, HIF1AN, PI4KB, TRAV36DV7, TRIM46, RN7SL444P, REX1BD, RNU5F-8P, FABP4, RNA5SP275, SBF2, LINC00382, LINC01451, ARHGAP19-SLIT1, TTLL5, ARHGAP19, RN7SL183P, LARP6, ADAMTSL1,
YDJC, SMPD1, ABCB9, RPSA, EPB41L4A-AS1, RN7SKP17, MIR6803, PXDN, CCDC134, HCCAT5, COQ10A, PROX2, NDUFB8, RN7SKP191, RNU4-63P, LINC01913, KLHL25, PCSK6, RNU6-123P, UBP1, MYH15, INSIG1, OCIAD1-AS1, TLCD3B, ACACB,
KBTBD2, MAGI1, NREP-AS1, RNU6ATAC, FBXL18, RNU6-987P, ADGRB1, LINC01176, CYYR1, SLC35B4, METTL9, ADD1, AGXT2, ZFHX4-AS1, SPHK1, RNF7, LRRC49, RNU6-807P, RNU2-16P, SNORA13, CRNKL1, BZW2, LINC00671, MIR4304, EPYC,
LINC01606, NIBAN3, SMLR1, NLGN1, PIP4K2A, ANKRD61, RN7SL837P, LINC01093, LONP2, CRIM1, ANKMY2, TMEM212-IT1, AK4, DIAPH3-AS1, REC114, KIF5C, RNA5SP387, ARL6IP4, CIB3, DTX1, HMGCS2, PNPLA7, CHRNA1, MAP3K20, CRACR2B,
ARF1, MIR4796, CEP128, MYO1B, SOS1, HDAC2, JPH1, RNA5SP219, PLAUR, LINC00407, MRPL41, LINC02044, CCDC30, GDAP1, CPOX, APOC4, APOC4-APOC2, CORO6, LINC02186, CPD, NID2, DPYD-AS1, CHPT1, RN7SL35P, ZFHX4,
KCNK2, RNA5SP220, SLC13A4, RNU6-1226P, LINC01010, ZNF691, RNU5A-5P, GTPBP3, CSE1L-DT, ANO8, LRAT, TLR1, TLR6, RNA5SP478, SALRNA1, CSE1L, LINC01767, KXD1, TRIM52, CSTL1, TRIM52-AS1, MIR4460, ALG9-IT1, CBX5, LINC01370,
RGPD4-DT, HNRNPA1, RGPD4, LINC01333, RNU4-27P, TOPBP1, GAS2L3, MIR4270, TPRKB, CD70, MIR5702, ZCCHC4, KIAA2013, GOLGA7, CLLU1, SHCBP1L, LINC02247, PRKAR1A, IFIT1, PI16, RNU6-203P, PSAT1, DCUN1D3, EQTN, ERI2,
FMO2, FAM167B, LRRC17, CYTL1, SCARNA6, IDH1, RHOBTB3, LINC02033, PALM2AKAP2, TM2D3, FGA, LYRM1, BBS12, PIKFYVE, LINC02348, CCL28, RPS19, PAX8-AS1, SNRPB, TMIGD2, LINC01699, ARHGDIB, MIR6802, DCDC2B, CS,
ADIPOR2, TMEM78, NEMP2, SNX14, DPM3, NRIP1, TM4SF19-AS1, PHACTR3, APOE, DYNLT2B, PANK1, RNA5SP44, ZC3H15, CELF5, MIR7852, LINC00491, LINC02437, CEND1, MMP10, RNU6-161P, STX12, RXFP4, PERP, APOC2, C22orf15,
RNU6-637P, L2HGDH, SNAP47-AS1, FMNL1, GINS4, MIR5704, HMBOX1-IT1, TSHR, SP7, NPR1, RNU6-678P, DMAC2L, RNA5SP276, GPR4, OPA3, KIAA1614-AS1, FRMD8, RETREG1, MYL7, SIK3, SLC16A7, HSPBP1, RNU6-1000P, OGFOD2, COX7B2,
MIR4638, RNA5SP474, CPB2, RNU2-10P, TRIM41, LINC01914, MIR4636, FSD1, MGAT5, DEPP1, ZNF875, RNA5SP223, RUFY4, TMEM212-AS1, DPH5, NUCLEOLIN, MLANA, MAFA, FAAP20, PPIL2, CNOT10, IL36R, CAPZB, HUNK-AS1, TSTD3P,
RNU1-64P, RNU6-287P, AZGP1, SLC19A4P, PICALM, RNU1-136P, GASAL1, EPHA6, EAF1-AS1, SFT2D2, CD34, PRSS51, ANKRD52, CD151, RN7SL607P, LSM10, RNF222, BRSK1, PRPSAP1, SNORA70H, IQCC, LCK, LINC02149, NRN1, CFAP58-DT,
MIR1288, POU5F1B, SLC1A7, OSTN, SPINDOC, CFAP58, USP45, LIPC, RTRAF, TAS2R41, RN7SL326P, SNORD3G, ZMYND12, NFIL3, RNU6-90P, LINC00504, PPCS, SVEP1, STAMBPL1, CFAP144, FLT3LG, UBAC2-AS1, HSH2D, UBAC2, GPHN,
QTMAN, WLS, TANK, GALNT1, RBKS, BABAM2, LIMD1, POU1F1, MX2, GJC3, SOCS3, PYHIN1, SNORD53B, U2AF2, DGKI, LINC01886, SRGN, TIPRL, RNU6-24P, TMED7, PLXNB3, AHCYL1, TBX6, DAPK2, THAP10,
EGR2, GNAQ, MYL12A, IL22RA2, DUSP11, MYG1, ALG9, EHBP1, SLC50A1, SNORD53, CHMP2B, MIR8056, GUSBP11, ZBTB11-AS1, TSEN2, HDAC2-AS2, MIR3149, MCFD2, PLVAP, MIR1262, RNY3P13, MMP11, PIM1, SHOC2, TGFBR2,
RNU6ATAC33P, RNU6-65P, TMEM17, TBX15, KLK1, CHCHD10, PNCK, PLOD1, MIR7152, BBIP1, GLRX, SIGLEC15, RNA5SP386, RN7SL368P, MIR4795, CASC18, RAB11FIP3, TSPAN3, ZBTB11, DNAI1, HPGDS, GNAT3, LDAH, SMAP1, RNU6-1112P,
RN7SKP77, SARAF, DIPK1A, RNPEP, ADAP1, LINC00545, LINC02397, ZNF277, AMPD2, MIR605, DISC1, OSBPL11, LRRC55, RBM39, DOCK4, LINC02373, DLD, RSL1D1, REG4, CFH, SAMMSON, DOP1B, ADAM19, LINC01581, ADRA1A,
RNA5SP71, MIR920, GOLPH3, ZC3H7A, RNA5SP258, TNPO1-DT, PRG4, SLC19A2, FAM219A, RNA5SP46, JDP2, GPR32, FAM32A, COMTD1, NDUFB4, MAN1A1, FIGN, LINC02132, GREM2, LINC02579, GLRB, SLC6A8, MIR646HG, RNA5SP205, PPP1R3C,
MIR4803, TTPA, DNAJC21, EGFL7, PPP1R21, IGKV4-1, FAM114A1, EEF1E1, CCDC28B, RNU7-38P, CCDC185, EEF1E1-BLOC1S5, PRL, TRIO, TICAM1, SCOC, PPP2R2B-IT1, MIR574, MIR6804, ILF2, RN7SL110P, SIGLEC11, LINC01963, PARP6, MIR3679,
INTS3, BOD1L2, CDC6, SLC60A2, RN7SKP9, C2orf78, MRPL28, LINC02223, CLPTM1, IRGC, RNU6-160P, CLDN12, ZNF260, PFDN5, STAT1, CSNK1A1L, DMP1, WDR75, RTN4IP1, QRSL1, LRIG2, RNU7-107P, WNT7B, YPEL3, MAPK6,
SLC25A45, RCN3, MIR1289-2, TAPT1-AS1, KLF15, MIR3668, RNU6-299P, PTPRF, TMCO5A, OSCP1, IL21-AS1, SYNCRIP, MIR6738, LINC01331, NANOGP11, TMEM86B, RNU6-1005P, NFKBIA, PTCRA, DDIAS, MITD1, SGMS2, MRPL30, SHQ1, RNU6-925P,
CD247, RNY4P6, CDH18, CNOT10-AS1, RNU6-196P, RNU6-1163P, TAPT1, MBNL1, MIR181A1HG, LINC01432, LBR, DDX55, MIR4455, GNAT2, PDE6H, CST11, RNA5SP441, C1S, RNU2-64P, SNX22, RNU6-1151P, RNU1-141P, TNFRSF11B, CPT2, PIGH,
RNU6-390P, RNA5SP266, MIR3198-2, LAMB1, RNU6-1245P, FKBP8, PKD1L2, CAMTA2, TAF1L, HIVEP2, DDB2, ALDH1L2, OSGIN2, ERI3-IT1, TMED7-TICAM2, RN7SL418P, RNU6-1242P, NDUFB6, PNISR, THNSL1, TSNARE1, MIR1343, SCARB1, SNRK, MIR3938,
GPCPD1, PHYHIP, LINC01364, RN7SL851P, IL21, NIHCOLE, LINC00398, KMT2C, RN7SL531P, CALHM6, RNF121, CFAP68, SIK2, TMEM59L, LRRC27, JMJD4, POLR2L, SLC3A2, MIR589, GBP3, PRTFDC1, NMRK2, MUC1, CCNL1, CRLF1,
SNHG1, TSPAN4, PWWP2B, P2RX4, COBLL1, STK32C, GATD1, ZNF687, SNORD25, EFNA1, RFX5, ADH1A, SLC25A25, NAIF1, SNORD26, MIR4504, TMEM246-AS1, CHRM1, RNU6-1079P, SCHIP1, SPMIP6, MIR5583-1, LINC02435, UNG, SNORD38C,
SNORD27, RNU4-76P, FAM85B, FOXJ3, MMP8, FAM3B, ATOX1, SPATA9, ZBTB20, FAM238A, TBC1D20, RNU1-70P, CTNNBL1, SNRK-AS1, SNORD28, LINC02539, PTRHD1, OR14A2, DUSP6, RNASE12, TM2D2, LRRC10, ADAM9, CENPO, TRIM4,
RNU7-22P, DMRTC2, LYPD4, TDRD6, PPIB, MAP1B, CD36, FABP12, SLC2A1, FDXACB1, SLC2A1-DT, ADAMTS18, ZDHHC21, PSAP, MAFA-AS1, PELO, STK40, ITGA1, RNU6-1109P, MIR92B, CCER1, SNORD30, RTKN2, RNU6-970P, FILIP1,
ATP1A3, P2RY2, SUB1, LINC00710, TOMM40, PHACTR2-AS1, RNU6-654P, G3BP1, CLDN19, CD200R1L, MIR3908, RN7SKP190, RNU4-90P, CNPY2, FABP9, RNU6-1256P, RN7SKP155, ACTB, ZNF7, CC2D2A, SNORD22, RPL24, ZNF251, TMEM212, BMP1,
CCDC175, GCK, WIPI1, RNA5SP23, YJU2, ZNF574, KIF20B, MECOM, MAILR, SIX1, RNA5SP128, RNA5SP230, ZNF527, RARS2, ORC3, NFIB, RN7SKP198, FAM110C, PHLDA1, CD44-AS1, RNA5SP50, ADGRL4, GRIK5, SLC4A7, PPP1R8,
RPS6KL1, CCDC106, ALKBH2, RPL26, SLC25A38, CCDC122, RNU6-1066P, MMP1, ARSJ, IL18BP, GRM1, SMAD3, LACC1, EEPD1, RILPL1, METTL6, POLD2, ZFHX3, SAG, IQCJ-SCHIP1-AS1, SPEN, ZFPM2, PSD3, TFIP11, CHRNE,
SOX5-AS1, SVBP, ERMAP, ZSWIM2, ENAM, LINC00899, PLEKHA2, LINC00881, RNU2-49P, RNU6-163P, RN7SL596P, TRIM7, RN7SKP179, RAD1, SNORD92, MIR4703, NFE2, NUFIP2, YKT6, COPZ1, LEPROTL1, RN7SKP211, RN7SL734P, RNF4, RFC5,
RNA5SP91, GYS2, KLF11, SNAP47, RNU4-20P, KLK15, CD44, SLC27A1, CLCN3, RNU6-968P, NEK1, MLH3, MIR126, MIR548AA2, AP1M1, EIF4E, RNY1P16, MIR4421, NR1H4, IGKV5-2, LRP12, NCKAP5, MIR6500, CEP63, OR14A16,
POC5, MIR1295A, PRR20A, PRR20C, ARID1B, HEXIM2, FER1L6-AS1, IGKV1D-37, PIGF, RPS14, RN7SL692P, CCDC194, LIPA, FGF5, IFIT5, MIR3144, RNU2-22P, FRAT1, EEF1AKMT1, MAMDC2, OCIAD1, TMEM72-AS1, IGSF6, INTS8, GNAI3,
SNAPIN, SNORA25B, NCOR1, MTBP, MRPL13, SCARNA1, HMGB1, CRIPT, RASSF4, ANAPC13, RN7SL141P, CYP3A4, USPL1, RNU6-231P, HK2, RAB4A, FCHSD2, FLVCR2, RNA5SP479, RNU7-95P, GUK1, RNA5SP92, RNU6-218P, ERG28, RN7SL564P,
LINC00474, LINC00582
